# ZBTB40 (zinc finger and BTB domain containing 40)

Organism: Homo sapiens
Source: ChEA3 tissue library, endocrine glands
Content: genes co-expressed with the factor in samples of this tissue

Co-expressed genes (300):
TSC1, DIP2B, LATS2, AC004945.1, ZNF207, UAP1L1, CREBRF, AC006355.3, AP5Z1, SON, UBR4, NFAT5, RP11-456P18.2, PUM1, ASH1L, CCNT2, TNKS2, ADNP2, ZFYVE26, ATG14, SNX8, WDR26, MYSM1, CHD2, SPATA25,
RBM19, TRPM7, USP32, DLX2, ZBED6, APOBEC4, TEX10, ATP13A3, CCNT1, TCF24, SRP72P2, TEAD1, RPL12P24, RP11-737O24.3, SNAPC1, AMDHD2, RB1CC1, FBXO28, RP11-397P13.6, NPM1P26, RP11-767N6.2, HEXB, ZC3H11A, FNIP1, MXD1,
KIDINS220, KDM5C, POU2F1, TMBIM6, POU5F1P4, RP11-18B3.3, ATP6V1C1, AP000350.6, KLHL24, TET2, TET3, AC007279.2, FKBP15, RLF, SIRT1, ZNF654, MARK2P8, OGFOD1P1, GATAD2B, CTSA, MAP3K19, DDX6, SLC23A1, IQCJ, AFF4,
ATP8A2P2, RC3H2, CTNS, RP11-45M22.4, GEM, KDM6A, RBM15, IGF2R, SLFN12, CLTC, ASXL2, UBXN7, WASHC5, NOC3L, REC114, NEMP1, WASHC2C, ZNF292, RP11-393I2.2, ATF7IP, UBR5, EPG5, RP11-392O18.2, ATP6V0D1, LHX4,
WASHC4, AGFG1, OVGP1, SBNO1, LGALS8, PPRC1, KYAT1, ALOXE3, DVL2, SLC43A1, SLC7A5P1, RNF114, UTP20, VPS41, CHM, FLCN, CBX5P1, CELF1, LRRC37A15P, SCAF8, OGA, ATP6V1H, TNFRSF10D, TAF2, PRDX3P3,
CRY1, ELK1, ADAM20, SACK1G, SWT1, FBXW7, NUTM2E, CEP162, RP11-635N19.2, MAFG, KRT18P4, POU4F3, OR7E100P, ERBIN, CWC22, GNPDA1, POU1F1, CCDC17, ELL, PIP5K1A, QSOX2, RP11-46A10.8, AP004290.1, FREY1, RP11-536L3.4,
MICU1, RP11-365D23.2, ZNF79, RAB3GAP2, SAMD8, NHLH1, JMJD1C, CNTF, RASAL2, GPBP1L1, PEA15, SLC12A6, RP11-201O14.1, ARL8B, OSTM1, LAMP1, NPTN, SRFBP1, AMOTL2, ZNF670, MED1, SLC25A44, TATDN1P1, TP53INP1, RNF185,
TRHR, UVRAG, CAMSAP2, CD164, CHIC1, HECTD2, HELZ, CCDC83, TBC1D22B, GBF1, SEBOX, LY96, PSMA2P1, CEP295NL, CHRM4, GALR2, PPP1R15A, ZNF322P1, RP11-417N10.3, GTF2H1, PRPS1P2, LZTFL1, OR2L13, WASHC2A, HRH1,
VPS18, MEX3C, RAPGEF6, GPATCH3, RIMOC1, LPIN2, RP11-361M10.3, DCDC2C, KHDC4, KLHL11, CCDC93, MFAP3, C8orf88, ZFYVE1, LINGO3, MED13, KANSL1, GCNT7, VPS26C, TAS2R10, RP11-1006G14.5, CTD-2540L5.9, ZSCAN20, KLRC3, ZNF317,
AC007919.18, PLD6, RC3H1, CICP16, RP11-18B3.2, BLZF1, ARL5B, GPR79P, ZNF35, RRAGC, RP11-430G17.1, M6PR, ARHGAP12, SCYL2, FERP1, LCORL, UHMK1, RBM27, STX3, RP11-205A8.3, LPP, SLC3A2, RP1-186E20.1, CACUL1, RP4-635A23.3,
FOXD3, MBD1, FAM53C, CDK5R1, GHC-602D8.2, ST13P21, SEC61A2, ATP6V1B2, SIGLEC18P, NUFIP2, SNAI1, RP11-474L11.5, SMG1P2, FOXN2, LRPPRC, RBM12, RP11-544O24.2, TMEM38B, PREPL, SKIL, HMGB1P7, NEU1, GBA1, RP11-14I17.1, ADAM11,
DOHH, ZSWIM6, SMG1, TRAPPC8, CBARP, MORC3, GAD2, VAC14, TXLNG, RP1-138B7.4, RRP8, TFAP2E, KPNA4, SMCR8, ERCC6L2, RP11-101O6.2, XRN1, REST, SNX16, CLK3P2, ZSWIM8, ATP6V0E1, HNRNPC, TAF4B, ATF4
